GO term: negative regulation of programmed cell death
Species: Canis lupus familiaris
Database: Gene Ontology annotations
Description: Any process that stops, prevents, or reduces the frequency, rate or extent of programmed cell death, cell death resulting from activation of endogenous cellular processes.
Identifier: GO:0043069
Synonyms: down regulation of programmed cell death; down-regulation of programmed cell death; downregulation of programmed cell death
Parent terms: is a regulation of programmed cell death; is a negative regulation of cellular process
Regulates: negatively regulates programmed cell death
Child terms with annotated genes: negative regulation of apoptotic process (366); negative regulation of programmed necrotic cell death (10); negative regulation of ferroptosis (11); negative regulation of hydrogen peroxide-mediated programmed cell death (3)
Aspect: biological process
Further genes annotated only to more specific terms: 376
Evidence codes: IBA biological aspect of ancestor; IEA electronic annotation

Genes annotated directly (1):
- TM7SF3 (transmembrane 7 superfamily member 3): involved in, IBA; IEA

Genes annotated directly: involved in, IEA (8):
DPP9, NUP62, POU4F1, DPP8, ATG5, XPNPEP1, DNAJA3, KANK2
